PECR (Homo sapiens): relations recorded in curated interaction databases

PECR interacts with ACTA2 (BioGRID) [PMID 26186194]; ACY1 (IntAct/BioGRID) [PMID 26186194, 28514442, 33961781]; CAT (IntAct/BioGRID) [PMID 29568061]; CDPF1 (BioGRID) [PMID 33961781]; CPE (BioGRID) [PMID 33961781]; FNDC11 (BioGRID) [PMID 33961781]; GRAP2 (BioGRID) [PMID 33961781]; HENMT1 (IntAct/BioGRID) [PMID 28514442, 33961781]; HNRNPF (IntAct/BioGRID) [PMID 28514442, 33961781]; HSF1 (BioGRID) [PMID 36339263]; ISL1 (BioGRID/HPRD) [PMID 11043578]; LCN1 (IntAct/BioGRID) [PMID 26186194, 28514442, 33961781]; PEX5 (BioGRID) [PMID 20178365, 22002062, 28724525, 30378028]; POMGNT2 (IntAct/BioGRID) [PMID 28514442, 33961781]; RAF1 (BioGRID) [PMID 36244648]; RAP2A (BioGRID) [PMID 33961781]; RNF181 (BioGRID) [PMID 33961781]; TP53 (BioGRID) [PMID 32807901]; TRIB1 (IntAct/BioGRID) [PMID 28514442, 33961781]; UBA5 (IntAct/BioGRID) [PMID 26186194, 28514442, 33961781]; UBE2E3 (IntAct/BioGRID) [PMID 28514442, 33961781]; ZRANB1 (BioGRID) [PMID 35944360]; ZUP1 (BioGRID) [PMID 29576527].